# congenital disorder of glycosylation Ih

Organism: Homo sapiens
Source: Alliance of Genome Resources disease annotations
Evidence codes: IAGP association of genotype and phenotype

A congenital disorder of glycosylation I that is characterized by gastrointestinal symptoms (diarrhea, vomiting, feeding problems with failure to thrive, protein-losing enteropathy), edema and ascites (including hydrops fetalis), hepatomegaly, renal tubulopathy, coagulation anomalies due to thrombocytopenia, brain involvement (psychomotor delay, seizures, ataxia), facial dysmorphism (low-set ears and retrognathia), pes equinovarus, and muscular hypotonia and has material basis in heterozygous mutation in the gene encoding dolichyl-P-glucose:Glc-1-Man-9-GlcNAc-2-PP-dolichyl-alpha-3-glucosyltransferase on chromosome 11q14.

Associated genes (1):
- ALG8 (ALG8 alpha-1,3-glucosyltransferase): implicated, IAGP

Identifier: DOID:0080560
Synonyms: ALG8-CDG; ALG8 CONGENITAL DISORDER OF GLYCOSYLATION; CDG1H; CDG IH; CDGIH; congenital disorder of glycosylation 1h
Parent terms: is a congenital disorder of glycosylation type I; is a autosomal recessive disease
